mannosyl-oligosaccharide 1,2-alpha-mannosidase activity
Sus scrofa, Gene Ontology annotations

Catalysis of the hydrolysis of the terminal (1->2)-linked alpha-D-mannose residues in an oligo-mannose oligosaccharide.

Identifier: GO:0004571
Parent terms: is a mannosyl-oligosaccharide mannosidase activity
Aspect: molecular function
Evidence codes: IBA biological aspect of ancestor; IEA electronic annotation; ISS sequence or structural similarity

Genes annotated directly (3):
- MAN1A1 (mannosidase alpha class 1A member 1): enables, IEA; IBA; ISS
- EDEM2 (ER degradation enhancing alpha-mannosidase like protein 2): enables, IEA
- EDEM1 (ER degradation enhancing alpha-mannosidase like protein 1): enables, IEA

Genes annotated directly: enables, IEA; IBA (5):
- LOC110258087 (endoplasmic reticulum mannosyl-oligosaccharide 1,2-alpha-mannosidase)
- MAN1B1 (mannosidase alpha class 1B member 1)
- MAN1C1 (mannosidase alpha class 1C member 1)
- EDEM3 (ER degradation enhancing alpha-mannosidase like protein 3)
- MAN1A2 (mannosidase alpha class 1A member 2)
